protein export from nucleus (GO:0006611)
Rattus norvegicus, miEAA, GO Annotations indirect mature

microRNAs (1):
rno-miR-503-5p
